# intracellular organelle part

Organism: Homo sapiens
Source: Harmonizome dataset COMPARTMENTS Curated Protein Localization Evidence Scores
Set type: cellular component
Association: protein-cellular component associations by integrating evidence from manual literature curation
Measurement: association by literature curation

A constituent part of an intracellular organelle, an organized structure of distinctive morphology and function, occurring within the cell. Includes constituent parts of the nucleus, mitochondria, plastids, vacuoles, vesicles, ribosomes and the cytoskeleton but excludes the plasma membrane. (Gene Ontology, GO_0044446)

Genes (1634):
NSRP1, SPPL3, OPA1, FBL, CHST2, CHST5, CHST4, IGF2R, SLC36A1, ART1, ABAT, AAAS, SIDT2, PRKAR2A, PRKAR2B, PHACTR3, TIMM44, ERGIC2, B3GAT2, B3GAT1, CALM2, CALM3, SPG21, CALM1, DLGAP2,
DLGAP5, C19orf12, OIP5, HLA-DQB1, HLA-DQB3, CHMP7, ENTPD6, MPDU1, GCNT1, GCNT2, PDK3, PDK2, EBP, PDK4, LNPEP, SEC61A1, ATP5F1C, NPC1, RAB3GAP1, DAG1, ETHE1, GGA1, NPM2, NACC1, TMEM165,
TAP1, TAP2, SELENOF, KRR1, PIMREG, DUX4L6, SLC18A2, SLC18A1, PHAX, RAB33B, SLC17A5, SLC17A3, STS, RPL12, SYT1, SYT4, SAP30, SYP, SMPD3, ANKFY1, MCL1, PLA2G3, CCDC78, MAP10, MAP1S,
CCP110, RPL18A, ACSS1, AGXT, PCNA, PCNT, ILF3, ILF2, BOK, TGS1, ANKS1B, ADAM10, HAGH, NDEL1, PCSK7, PAXIP1, DYNC1I1, VPS28, DYNC1I2, SKA1, SKA3, SKA2, MPHOSPH9, MPHOSPH8, MPHOSPH6,
MGA, ZW10, NUP107, TNNT1, AHRR, XRCC3, XRCC2, XRCC5, XRCC4, XRCC6, MACROH2A2, MCCC1, BACC1, BCL2, CLMP, ELP4, ELP3, KLHDC3, ASXL1, ASXL2, SPATA18, GPR143, HIRA, MMS19, FBF1,
ABLIM1, ABLIM3, RAB6A, RAB6B, RAB6C, SPDL1, SPART, HGSNAT, NAT8, COX5A, COX5B, SLC35F6, SUPV3L1, EAF1, EAF2, FOXF2, SYNCRIP, ALG3, RTN1, RDM1, FECH, MEAF6, ZNF655, POC1A, POC1B,
SNRPD3, SNRPD2, SNRPD1, PC, GPHRB, GPHRA, MARK4, MARK2, WDR12, WDR11, PLOD3, H6PD, SLC25A31, SLC25A32, TUBA1C, TUBA1B, TUBA1A, POMT1, AGPS, SSRP1, MPHOSPH10, NXF2B, ALDH3A2, ANAPC1, ANAPC2,
ANAPC5, ANAPC4, ANAPC7, EXOSC10, EEF1A1, GCHFR, CEP43, CALY, CALR, RFFL, ZFHX3, RFC2, RAB27A, RAB27B, CYP2D6, TRIM8, NUP62, SSX2IP, DCXR, NFYC, NFYB, NFYA, SKIL, SPAST, AEN,
CEP128, CEP120, PDHA2, PDHA1, ERCC6, MRPS17, CKMT2, FMR1, RGS2, MRPS9, MRPS6, LSM6, H1-3, H1-1, H1-5, CKMT1A, CKMT1B, GTF2H3, GTF2H2, GTF2H1, GTF2H4, ALDH1B1, SMARCC2, SMARCC1, BLOC1S1,
OCA2, YBX1, SDCCAG8, NCOA6, RIF1, STARD3NL, AP1S1, NSMCE3, NLGN4X, TRAIP, UBA52, FANCG, FANCE, FANCC, FANCB, FANCA, FANCM, FANCL, HNRNPA3, HNRNPA1, B9D2, HSPD1, FUT2, ATP10B, KRIT1,
TRABD2A, TYMS, EMD, AFF4, AFF2, PHF20, RPAIN, PNO1, RPAP2, INSM1, POGZ, PEX11G, TP63, MARS2, CRNKL1, USP19, SUPT5H, RPL7A, CHCHD6, CHCHD4, TMTC2, TSPYL2, B4GALNT1, NDE1, DYNLT3,
KIFC3, CHST12, ROCK2, PLD6, PLD1, RRP1, RRP8, SCNN1A, HACE1, PPIE, PPID, PPIB, CAMSAP1, ATF6B, TDP2, RBM27, RBM25, RBM22, ARL3, ARL2, ARL6, MLXIPL, CYP3A5, SRSF10, TPCN1,
DCTN2, DCTN3, DCTN1, DCTN6, DCTN4, DCTN5, RPS4Y1, KNTC1, RAN, TEFM, MAOB, MAOA, HNRNPR, AHI1, C1QBP, RCE1, ABCB7, ABCB6, ABCB9, GOLGB1, SNRNP200, MKNK2, LRP2, HLA-DOA, HLA-DOB,
STIM1, ANTXR2, TBCCD1, MAP6, MAP4, PTPN23, PLEKHF2, DAAM1, MAPT, HLA-DQA1, HK2, HK1, SUPT4H1, EED, PDHX, PDHB, SAMD8, FAM111A, SGF29, DROSHA, GDAP2, GDAP1, CDCA8, RELA, KLK6,
COPS8, COPS2, COPS3, COPS6, COPS4, COPS5, FDFT1, CYP27A1, NOAZFP, TEX10, PATL1, MAD2L2, MAD2L1, DYNLL1, DYNLL2, GPS1, GPS2, TTC19, OBSL1, KIF16B, WAPL, CEMIP, AADAC, COL6A1, WBP4,
MORF4, PCM1, MAD2L1P1, LRRK2, TGFB1I1, MRPL11, MRPL12, MRPL13, MRPL18, MRPL19, NBN, P2RX4, RMDN3, DIS3, BAP1, MTUS1, CEP112, ADARB1, CHKB, DST, CCDC77, RPL37A, GFER, VPS53, ALKBH7,
SNW1, VTI1B, TEKT1, TEKT2, KIAA0753, UPF1, UPF2, KRT6C, PINX1, AEBP2, MAGOH, SOD2, SOD1, INO80, NUP153, NUP155, SERPINA5, FOXRED2, CTC1, ANP32E, ALMS1, CTCF, RASGRP1, NEDD9, NEDD1,
SFR1, DAB2, RAB5C, COX6C, BUB1, BUB3, OGT, FOXE3, SLC35C1, TECPR1, COQ4, SKI, GEM, PHF8, PHF6, PHF2, PHF1, RPS26, RPS27, RPS24, RPS25, RPS23, RPS20, RPS21, RPS28,
RPS29, ATRX, CHMP1A, TMBIM4, TMBIM1, ENTPD4, ENTPD2, SNAPC4, ODF2, CNTLN, CIAO2B, SGPL1, APBB1, WDR5, WDR4, COX6A1, COX6A2, SNX33, CHRAC1, TRIM55, TRIM54, RNASET2, NUS1, ATP6V1E1, HSD17B8,
PRMT2, HSD17B4, PARD3, PSKH1, CEP192, HTATIP2, SLC29A3, RFC5, RFC4, RFC1, CBX8, CBX7, CBX6, CBX4, CBX3, CBX2, CBX1, ACADSB, ERCC8, ERCC1, ERCC2, ERCC3, ERCC4, MRPS16, MRPS15,
MRPS14, PRIMPOL, SSR1, SSR2, SSR3, SSR4, CASP8AP2, B9D1, HM13, OXA1L, SLC12A4, DPM3, DPM2, NIPBL, CKAP2, CKAP4, CKAP5, BCL2L1, MEFV, SLAIN2, OS9, ABL1, TMED7, TMED5, TMED2,
TMED1, HNRNPU, TMED9, HNRNPK, HNRNPM, HNRNPC, HNRNPF, TADA1, TADA3, H4C3, H4C2, H4C1, H4C6, H4C5, H4C4, H4C12, H4C11, H4C9, H4C8, H4C13, HIPK2, MFSD12, GAR1, ATAD1, TCIRG1,
EEA1, AHCTF1, ARL2BP, RINT1, PINK1, RPS6KB1, ISY1, XAB2, ST6GAL1, DCAF7, POLR3F, POLR3G, POLR3D, POLR3E, POLR3B, POLR3C, POLR3A, POLR3H, LARGE1, SCRN1, TNP1, CALHM1, HPN, URI1, EEF1G,
RPL8, RPL9, RPL6, RPL4, RPL5, RPL3, FEN1, SCX, RPL7, HOOK2, MIEF1, MIEF2, WDR41, WDR44, PRKDC, TMEM67, ITM2B, TWNK, REST, PHF21A, VPS25, PTGES3, SYF2, CCAR2, MRPS18A,
MRPS18B, MRPS18C, MTREX, VPS52, DNAJC13, DNAJC10, SCML2, NRM, NUP214, TPGS1, SALL1, CYP1A1, CYP1A2, FIS1, ZMIZ2, CYP2A6, DHX15, DGCR8, RHOT1, RHOT2, HSPA1B, HSPA1A, ELP1, CACTIN, DKC1,
PTGIS, CLTCL1, GCOM1, MEN1, TADA2A, AP3M1, CNOT12, DHFR2, ESYT1, ESYT2, ESYT3, MPLKIP, CEP250, UHRF1, DSCC1, RB1, KNL1, PXMP4, CYP2C18, NUDT16, MPV17L, ACTC1, DSN1, RACK1, RAD51D,
RAD51C, RAD51B, GATAD2A, ARL4A, DNA2, SPOP, TP53BP1, S100A16, BSCL2, SYNE1, SYNE2, SYNE3, OTC, DAPK3, DAPK2, GRB14, ZNRF2, MYBBP1A, FLNA, TESPA1, RPGRIP1L, COPS7B, COPS7A, CERKL, CEP350,
TUBB, HDAC1, HDAC3, HDAC2, HDAC5, HDAC6, HDAC9, HDAC8, MAP3K11, ATP2C1, TFB2M, MAN1A1, MAN1A2, HDAC11, HDAC10, SYNM, RSL1D1, POLE3, SYN3, RAP1GAP, DNAH17, STT3B, STT3A, RGS14, ODF2L,
MZT2A, MZT2B, ZNF703, ZC3H14, DHX8, DHX9, NUP98, XPC, NUP93, GTSE1, NSL1, PHLDA1, SMAD1, SMAD3, PLRG1, TCEA2, LEO1, RBMXL1, PNN, CHFR, APC, CYP2R1, CYP8B1, MECOM, CLIC4,
CLIC1, CDC5L, SBDS, AP2A1, NSUN2, NSUN4, PAGR1, BRD8, BRD4, BRD1, SEH1L, VIL1, ATAT1, ASAP2, ANKLE2, SRRM1, SRRM2, ARHGAP21, RSAD2, DYNC1LI1, DYNC1LI2, ABCG2, PLSCR1, SLA2, PKD2,
PRKACA, PRKACB, NUP160, GNA11, OGDH, MAU2, CSNK1A1, GFI1B, RND3, LRRC45, CNTROB, MAGEA2B, ATP6V0A4, ATP6V0A1, ATP6V0A2, ATP5F1A, NPAT, LLGL1, LMNA, BDH1, SPG11, COIL, KRT3, KRT7, KRT5,
KRT4, MOGS, RUNX1T1, SPTBN5, SPTBN4, SPTBN2, MRPL39, RPA4, RPA1, RPA3, RPA2, RREB1, PHC1, PHC3, PHC2, PRF1, H2AX, MACROH2A1, NMD3, MSL2, POLDIP3, ALDH18A1, NUP85, SAP130, CABP1,
ALAS1, ALAS2, MORC3, HYLS1, DFFA, DFFB, REV3L, RNF19A, MRPL43, MRPL42, MRPL49, MRPL48, NEK6, NEK7, NEK2, CCSAP, CCDC6, CCDC8, NDFIP2, PYHIN1, ECE2, ECE1, AURKA, AURKB, AURKC,
ACADVL, CAV2, CAV1, SARNP, LMNB2, LMNB1, MRPS28, MRPS26, MRPS24, MRPS22, MRPS21, JMJD6, JMJD7, APPL1, APPL2, SIGMAR1, STK11IP, TBPL1, ATP5PF, ATP5ME, ATP5PD, ATP5PO, ME3, ME2, ATP5F1B,
ATP5F1E, ATP5F1D, CLPX, CLPP, CLP1, CYP46A1, KRT16, KRT14, KRT13, KRT10, KRT18, MIA3, PLA2G4B, NDUFA11, NDUFA12, NDUFA13, DIABLO, UGT3A1, SMARCE1, CLK2, CLK3, MTOR, HIP1, CTNS, PRP4K,
ZNF473, UNC119B, B4GALT1, B4GALT3, B4GALT2, B4GALT5, B4GALT4, B4GALT7, TRRAP, HSPB1, CSPG5, TAF7, TAF6, TAF5, TAF4, TAF3, TAF2, TAF1, TAF9, ARFGEF1, ARFGEF2, FIGLA, PDCD10, TMEM59, MPV17,
LIN28A, SNRPB2, VAPB, KIF4A, DMTN, ACTR1B, ACTR1A, WDR74, PRPF8, PRPF3, PRPF4, PRPF6, PCF11, ZWINT, DMBT1, PMEPA1, PDGFRB, QSOX1, SMNDC1, BABAM1, AGRP, RUFY1, ACSM1, NDC1, TRIM27,
TRIM22, GNPAT, RAP1GAP2, TMPO, CANX, CYP2B6, AMFR, USO1, RPS18P12, LPXN, ESCO1, NUP43, PSPC1, TBC1D20, FUNDC1, WDFY3, SLC27A5, SLC27A4, SLC27A2, AK2, ALOX5AP, EXOSC9, BCKDK, EXOSC2, EXOSC3,
EXOSC1, EXOSC4, EXOSC5, DISC1, INCENP, NOC2L, IFI16, TFIP11, SUN2, SUN1, GPER1, OMA1, USP22, ERP29, ARHGEF2, RHBG, MTG2, MTG1, MAEA, RBSN, TXNL4A, FBLL1, SP100, PARG, PARN,
DDX5, DDX1, ZNF217, IPO5, RAB8B, RAB8A, STOX1, NIFK, ACAD11, PLOD2, PLOD1, RAD21, LST1, CEP76, CEP70, CEP72, CEP78, USP17L2, TST, AP1S2, AP1S3, DCSTAMP, FUT7, FUT6, FUT5,
FUT4, FUT3, FUT1, ATP5MF, DDX39B, PEX11A, PEX11B, PAFAH1B1, ACTB, STARD13, STARD9, CSPP1, NOP58, MGAT1, MGAT2, MGAT3, MGAT5, GNPTAB, CBFA2T3, USP30, USP33, SHMT2, LDLRAD4, SUPT7L, RHBDF1,
PIN1, PIN4, SNRNP40, CCDC28B, NUF2, GSK3B, MSTO1, ZBTB1, MED30, CASC3, FGF13, CYP2C19, TFAM, TMX1, VAC14, GEMIN7, RAD1, ZC3H8, CYP2J2, NUP88, UBIAD1, RADIL, AQP1, ERAL1, APOL2,
GCM1, SMAGP, XYLT1, CEP170, MMUT, MED23, ATP6V0B, ATP6V0C, LAMP5, LAMP3, LAMP2, LAMP1, ALDH2, UQCR11, RPRD1A, RPRD1B, ZNF66, NCAPH, NCAPG, CIAO1, NONO, PARP4, TRPM8, PARP1, BCAS2,
BCAS3, BNIP3L, RFC3, TICAM2, REEP1, REEP2, CECR2, TSKS, MAPK8IP1, SEC31B, SEC31A, ANKRD2, DLG1, RCC1, RCC2, SQLE, SPTLC2, SPTLC3, SPTLC1, ABCD1, ABCD3, ABCD2, ABCD4, NUP133, NDUFAF5,
NDUFAF4, NDUFAF6, NDUFAF1, NDUFAF3, BIN2, TIMM50, HLA-DMA, VOPP1, MAVS, MSL3, PARPBP, CIB1, SVIL, CYP7B1, UQCRQ, UQCRH, UQCRB, ATP6V0D2, ATP6V0D1, THEM5, C10orf90, AKAP8L, ENKD1, AGPAT3, GPAT3,
CCNF, CCNH, CDC25B, A1CF, POT1, PIAS2, SDHA, SDHC, SDHB, SDHD, CYP3A43, SLC66A1, ADRA1A, ADRA1B, TOMM5, SKIC3, NELL1, GEMIN6, GEMIN4, GEMIN5, MCRS1, KIF18A, SLX1A, EIF3E, NOL11,
BARD1, RALY, ERCC6L, RAB28, GRSF1, ATP6V1C2, ATP6V1C1, VPS37D, VPS37C, VPS37B, VPS37A, RBM8A, CBR4, ANXA3, SASS6, M6PR, CPT2, MIS12, NXF1, NXF2, NXF3, PGM5, CDC27, CDC26, RPL35A,
PPP1R12A, BCAP31, VPS35, VPS39, PXN, CEP95, USPL1, ZFYVE19, GPRC5A, GPRC5C, SCLT1, CPOX, ALG10, HYOU1, GATM, DNAH1, DNAH7, DNAH5, DNAH8, DNAH9, GNB4, GNB1, GNB2, CKAP2L, RP2,
CSTF2, BPTF, SYMPK, TNMD, CLN5, CLN3, RBX1, HRAS, DTNBP1, CDC14C, CDC14B, CDC14A, SS18L1, UCHL5, PRELID1, SETD1A, SETD1B, LETM1, LANCL2, RAB7A, SCTR, HNRNPH1, HNRNPH3, HNRNPH2, DCAF12,
WARS2, WRN, RPRD2, ANPEP, KLHL21, KLHL20, KLHL22, POLE, POLB, PGAP6, CDC23, SGMS2, SGMS1, PRC1, CREB3, NUDT21, SPIN1, GLE1, GALNT1, KIF14, KIF15, KIF11, PSEN2, PSEN1, RANBP17,
LAS1L, SLC25A22, SLC25A21, SLC25A26, SLC25A27, COPB1, COPB2, MKS1, SNX17, SNX16, SNX10, SNX18, MICU2, MICU1, NEFL, NEFH, RBM15B, YEATS4, STAG2, STAG1, STN1, HMGA2, UPF3B, CLASP2, CLASP1,
NELFB, NELFA, NELFE, XPO1, XPO7, XPOT, GIT2, SPARC, NFRKB, MSL1, NOLC1, DPY30, DBH, TAF5L, DBT, MED1, MED4, MED8, TCF3, PRDX5, AP3S1, PITX2, TOPORS, ORMDL3, ORMDL1,
ACADS, KAT2B, KAT2A, ACADL, ACADM, NFE2, PLCE1, SORD, SMARCB1, RCN2, RCN1, RHOB, CIRSR, SMC4, RASGRF2, NCS1, PRPF19, TRAF5, POLR1C, POLE2, GRM6, ELL3, ELL2, CEP44, CEP41,
HSPE1, GK, DHRS9, DHRS4, DHRS2, NABP2, NABP1, TPR, HRC, ECHS1, TOR2A, CYP4B1, SET, PSRC1, TP53, SRPRB, CTDNEP1, MASTL, POLE4, LCK, FBXL4, PITRM1, TOMM20, FAM161A, TOP2B,
TOP2A, SDAD1, ECPAS, ABRAXAS2, SNRNP70, RPL37, NUMA1, RPL31, DGKQ, VKORC1L1, TXNDC12, IQCB1, DDX54, BLOC1S2, EMC9, EMC8, FLOT1, EMC3, EMC2, EMC1, EMC7, EMC6, EMC4, DNAH2, APPBP2,
MEAK7, COTL1, CENPO, CENPN, CENPM, CENPK, CPAP, CENPI, CENPH, CENPF, CENPE, CENPW, CENPV, CENPU, CENPT, DHX38, DHX30, DHX33, DHX35, MYO9B, MYO9A, EZH1, EZH2, ATAD3A, NDUFB9,
NDUFB8, NDUFB7, NDUFB6, NDUFB5, NDUFB4, NDUFB3, NDUFB2, NDUFB1, DNAH11, PHB1, ATRAID, KANSL3, KANSL2, KANSL1, RBM39, EPHB1, TP53INP1, TP53INP2, ANG, DCLRE1B, UPP2, P4HB, SPAG5, C6orf89, CIMAP1D,
GOPC, STEAP2, STEAP4, WHAMM, GABARAP, SPTSSA, SPTSSB, CLN6, GEN1, ABCA7, ABCA2, MRM2, DERL1, DERL2, DERL3, RAD51, RAD50, INTS3, MYL7, FAM110C, MYLK, YME1L1, GORASP2, SURF4, CORO2A,
STK35, STK38, PHF5A, DNAH3, CYP7A1, MAP2K2, ATP5MC3, ATP5MC2, UTP4, SNF8, BRPF3, BRPF1, LUZP6, SP3, GOLIM4, SPPL2A, SPPL2C, SPPL2B, ATP2A1, ATP2A2, CYP27B1, AFTPH, MTCL1, SPHK2, ATG4D,
HLA-DPA1, DENND4C, RAC3, VCP, VCX, TUBG1, TUBG2, CLCN3, CLCN7, CLCN6, CLCN5, DNAJA3, MRPL27, MRPL20, MRPL28, MRC1, MYO1F, MYO1E, MYO1C, MYO1A, ANAPC13, CEP57, CEP55, LGALS3, WRAP53,
PTGS2, PTGS1, EVI5, TERF2, TERF1, RASSF9, RASSF1, CHD3, CHD4, CHD7, CHD6, CHD8, TTC1, PIKFYVE, TTC8, GRPEL1, DBN1, CDC73, CYP26A1, HSP90B1, BRF1, ZFYVE27, ZFYVE26, TPCN2, ZFYVE28,
SLC37A4, CDK12, CDK13, B3GNT1, HLA-DRB3, HLA-DRB1, HLA-DRB4, HLA-DRB5, YIF1A, RHO, KRT76, KRT71, PTK2, ITGB3BP, DDX23, DDX20, AFF1, STOML2, FBLIM1, DAXX, GNAQ, GET3, UBE2I, GPAA1, UBE2B,
H2BC21, SLC44A2, C1D, COQ7, TPX2, SMDT1, RNF8, RNF4, RNF5, RNF2, PRPF40A, ACTR8, ACTR5, ACTR3, ACTR2, LEMD3, LEMD2, NAPG, CDKN1A, PELP1, S100A6, SINHCAF, RPGR, URB1, SEC24D,
SEC24C, PMEL, COPZ1, COPZ2, RUVBL1, RUVBL2, DYNC2H1, ZNF346, STX7, RPS3A, KIF2A, KIF2C, BRCA1, BRCA2, KIF24, KIF23, YY1, INSIG1, COPG2, PLK1, PLK3, PLK2, PLK4, CWC15, PCGF1,
PCGF3, PCGF2, PCGF5, PCGF6, SMC1A, SMC1B, NDUFV2, IVD, NES, PDE4DIP, LATS2, LATS1, DDOST, H1-9P, MCOLN1, TAF1B, MX2, MX1, EFTUD2, CBY1, ERLIN1, ERLIN2, CPSF7, CPSF6, CPSF4,
CPSF3, CPSF2, CPSF1, MAD1L1, TTLL5, TTLL6, HEPACAM2, MCU, MDM2
